Transcription factor: fkh-10 (Fork-head domain-containing protein)
Species: Caenorhabditis elegans
Database: TFLink, small- and large-scale evidence

Targets (430):
abcf-2, acc-1, ace-1, acl-1, acs-19, acy-1, agt-2, ahcy-1, ahsa-1, ain-1, aipl-1, akap-1, ant-1.1, apb-1, apl-1, apt-9, ash-2, atad-3, atf-6, atp-1, atp-2, atx-2, bag-1, bath-42, bet-2,
bli-6, bmy-1, brc-1, bris-1, cab-1, cah-3, cal-4, cap-2, cbp-1, cccp-1, cct-1, cct-7, cct-8, ccz-1, cdc-48.1, cdgs-1, cebp-1, ceh-38, ceh-39, cept-2, cgh-1, cka-2, clsp-1, cmk-1, cnk-1,
cnnm-2, cogc-3, col-38, col-55, col-71, col-72, col-80, cox-14, cox-4, cox-5A, cox-5B, cox-6B, cpna-5, cpsf-1, cpt-2, ctf-4, cua-1, cup-14, cwn-2, cyc-2.1, cyn-3, daf-16, ddo-2, ddp-1, dld-1,
dlk-1, dnj-12, dnj-22, dnj-25, dnj-28, dnj-9, dnsn-1, dot-1.1, dpm-3, dpy-23, drap-1, drn-1, drr-2, ears-2, eef-1A.1, eef-1G, eef-2, eel-1, efl-1, egg-5, egl-19, egl-21, egl-30, ego-2, eif-3.C,
ekl-4, emb-1, enu-3.1, epc-1, epn-1, ercc-1, fbxa-90, fbxb-58, fbxb-85, fic-1, flp-22, fmi-1, fmil-1, frm-3, ftt-2, fust-1, gap-1, gar-2, gex-3, glb-18, glo-4, glr-1, gmps-1, gpa-7, gpap-1,
grk-2, haf-3, hat-1, hcp-6, hex-3, hif-1, hip-1, his-1, hmgs-1, hot-1, hpr-17, hrpa-1, hrpf-2, hrpk-1, hrpu-1, hrpu-2, hsp-1, hsp-110, hsp-3, hsp-60, hsp-90, hsr-9, hst-6, htz-1, icd-1,
icd-2, idhg-1, ifet-1, iff-2, ify-1, ile-2, ilys-4, ima-2, imb-3, ins-39, ints-2, ints-4, ipla-7, ivns-1, jnk-1, kbp-4, kcc-2, kin-14, kin-29, klc-1, klp-11, kvs-2, larp-1, ldh-1, lec-3,
let-630, let-70, lgc-47, lgc-52, lin-28, lin-35, lin-46, lin-53, lin-54, lin-59, lin-7, lin-9, lron-13, mai-1, malt-1, mans-3, mcm-10, mcp-1, mcrs-1, mdt-19, mek-5, mekk-3, met-1, mex-1, mif-3,
mig-14, mig-38, mig-5, mlc-5, mlcd-1, mnk, mnk-1, mob-2, mog-4, mrg-1, mrpl-12, mrpl-15, mrpl-45, mrpl-49, mrps-17, mrps-28, mrps-7, mtcl-1, mtcu-2, mtx-1, myrf-2, nac-3, nap-1, natc-1, ndk-1,
nhl-2, nhr-1, nhr-14, nhr-142, nhr-28, nhr-48, nlp-64, npp-3, npp-6, npp-8, npr-13, nra-2, nrde-2, nspf-1, ntl-11, ntl-2.1, num-1, nurf-1, odr-2, otub-2, pab-1, pabp-2, par-2, pbo-1, pcn-1,
pde-2, pde-4, pdhk-2, pfd-1, pghm-1, phm-2, picc-1, pigm-1, pinn-1, pisy-1, pitr-1, pkc-1, pkc-2, plp-2, plrg-1, pola-1, polh-1, ppgn-1, ppm-1.A, pqn-51, pqn-59, praf-3, prp-19, prp-8, ptrn-1,
puf-9, pxd-1, pxf-1, rab-18, rab-3, rab-7, ran-5, rbc-2, rbf-1, rbg-1, rbg-3, rbm-39, rde-4, rfc-4, rga-8, rgef-1, rgs-1, rpa-2, rpb-11, rpl-11.2, rpl-12, rpl-14, rpl-15, rpl-18A, rpl-22,
rpl-23, rpl-28, rpl-3, rpl-30, rpl-35, rpl-37A, rpl-4, rpl-41.2, rpl-42, rpl-5, rpl-6, rpl-7A, rpn-11, rpn-3, rpn-7, rps-12, rps-15, rps-15A, rps-19, rps-20, rps-21, rps-23, rps-24, rps-27A, rps-28,
rps-3A, rps-4, rpsa-1, rsr-1, rund-1, ruvb-2, sbt-1, scc-2, sco-1, scpl-3, sdha-1, sec-15, sec-61.B, sec-61.G, seip-1, ser-2, ser-4, ser-5, serp-1.1, set-16, set-21, set-4, ska-3, slc-36.4, smr-1,
smu-1, snr-4, snt-4, somi-1, sor-3, spas-1, spcs-2, spd-5, spe-48, sqd-1, sre-23, srh-16, sri-5, srpa-68, srx-125, ssp-34, sto-4, sup-9, supr-1, sur-7, swp-1, syf-2, sym-3, syx-5, szy-20,
taf-4, taf-6.2, tag-280, tag-281, tag-340, tag-65, tasp-1, tba-2, tbc-14, teg-1, tent-5, tftc-1, tim-1, timm-23, tmed-10, tomm-20, top-2, trap-2, trap-3, trm-1, ttc-7, ttll-4, tub-2, twk-48, txdc-9,
ucr-2.2, uggt-1, ugt-50, unc-108, unc-11, unc-31, unc-42, unc-73, unc-76, unc-77, usp-39, vem-1, vha-13, vig-1, vpr-1, vps-25, vps-32.1, vps-51, vps-60, wapl-1, wip-1, wve-1, wwp-1, xbp-1, zfp-1,
zfp-3, zip-2, zipt-9, znf-207, zwl-1
